# integrin binding involved in cell-matrix adhesion

Organism: Rattus norvegicus
Source: Gene Ontology annotations
Aspect: molecular function
Evidence codes: IBA biological aspect of ancestor; IEA electronic annotation; ISO sequence orthology; ISS sequence or structural similarity

Any integrin binding that occurs as part of the process of cell-matrix adhesion.

Genes annotated directly (5):
- Itgb1 (integrin subunit beta 1): enables, ISS; ISO
- Svep1 (sushi, von Willebrand factor type A, EGF and pentraxin domain containing 1): enables, ISS; ISO
- Itga9 (integrin subunit alpha 9): enables, IEA; ISO
- Madcam1 (mucosal vascular addressin cell adhesion molecule 1): enables, IEA; IBA; ISO
- Emilin1 (elastin microfibril interfacer 1): enables, IEA; ISO

Identifier: GO:0098640
Parent terms: is a integrin binding; is a cell-matrix adhesion mediator activity
